Organism: Homo sapiens
Source: Enrichr library Rummagene signatures
Set type: gene sets mined from supplementary tables of open-access papers
Resource: https://rummagene.com/

Labelled up (993):
ABCA1 ABCA13 ABCC3 ABCC5 ABHD5 ABR ACADVL ACER3 ACOT9 ACP3 ACSL1 ACSS2 ACTN1 ADAM15 ADAM28 ADAM9 ADAMTS2 ADAMTSL4 ADAP2 ADCY3 ADGRE2 ADGRE5 ADGRG3 ADPGK AFF2
AGAP3 AGTPBP1 AKR1A1 ALAS1 ALCAM ALDH1A2 ALDH2 ALOX5 ALPK1 AMPD3 ANKLE2 ANKRD13A ANKRD22 ANKS1A ANO10 ANPEP ANXA4 AP1S2 AP2A2 APLP2 APP AQP9 ARAP1 ARG1 ARHGAP17
ARHGAP18 ARHGAP21 ARHGAP22 ARHGAP24 ARHGAP31 ARHGEF10L ARHGEF11 ARHGEF40 ARID3A ARL8B ARRB1 ARRB2 ARSB ASAH1 ASAP1 ASPH ASPM ATF3 ATG16L2 ATG7 ATOSB ATP11A ATP13A2 ATP13A3 ATP1B3
ATP6V0A1 ATP6V0B ATP6V0D1 ATP6V1B2 ATP6V1C1 ATP8B4 AUP1 B3GNT5 B4GALT5 BACH1 BAG4 BANK1 BASP1 BAZ2B BCAT1 BCL11A BCL2A1 BCL2L1 BCL6 BHLHE40 BID BLNK BLTP2 BLVRB BMP2K
BMPR2 BNIP3L BOD1L1 BST1 BTK C1QA C1QB C3AR1 C5AR1 C8orf44-SGK3 CABLES1 CAMKK2 CARD9 CARMIL1 CBFA2T3 CCDC14 CCDC200 CCDC88A CCDC88B CCDC93 CCSER1 CD163 CD300E CD300LF CD33
CD36 CD40 CD63 CD74 CD80 CD83 CD86 CDC42BPA CDC42BPB CDCA2 CDCP1 CDH23 CDK14 CDKN1A CEBPB CENPI CENPP CEP170 CEP295 CERS6 CHD9 CHKA CHST15 CIITA CIT
CLASRP CLCN5 CLCN7 CLEC12A CLEC4C CLEC5A CLEC7A CLIC4 CLIP2 CLMN CMKLR1 CMTM6 CNTLN COLEC12 COLGALT1 CORO1C CPEB3 CPEB4 CPED1 CPM CPNE8 CPPED1 CPVL CR1 CR1L
CREB5 CRK CRYBG3 CSF1R CSF2RA CSF3R CTBP2 CTIF CTNNA1 CTNND1 CTNS CTSA CTSB CTSH CTSL CTSS CTSV CTSZ CTTNBP2NL CUEDC1 CUX1 CYFIP1 CYP27A1 CYRIA CYTH4
DAGLB DAPK1 DAPK3 DENND1A DENND3 DENND4B DENND5A DENND5B DHFR DHFR2 DHRS9 DHRSX DHX34 DIP2B DLG4 DMXL2 DNAAF9 DNAJC11 DNAJC5 DNAJC7 DOCK1 DOCK4 DOCK5 DOCK7 DOK3
DOP1B DPYD DRAM1 DST DUSP1 DYSF EAF2 EBF1 EEPD1 EHBP1L1 EIF2AK4 EIF4G3 ELANE ELL ELL2 EMILIN2 ENG ENTPD1 EPB41L2 EPB41L3 EPHB1 EPS8 ETS2 ETV6 EVI5
EXOC6 F13A1 FAM20A FAM20C FBN2 FBP1 FBXL5 FCGR2A FCGR3A FCGR3B FCGRT FCHO2 FCHSD2 FCN1 FCN2 FCRL3 FCRL5 FES FGD2 FGD4 FGD6 FGF13 FGL2 FGR FHIT
FKBP15 FLNA FLOT1 FLT3 FLVCR2 FMN1 FMNL2 FNDC3B FNIP2 FOS FOSL2 FPR2 FPR3 FRMD3 FRMD4A FRMD4B FTH1 FTL FUCA2 GAA GAB1 GAB2 GAB4 GADD45B GALNT14
GAS2L3 GAS6 GAS7 GASK1B GBE1 GBP1 GBP2 GBP3 GCA GCNT2 GGA1 GLDN GLT1D1 GLUL GMPPA GNA12 GNA15 GNAQ GNB4 GNG7 GNS GOLGB1 GPAT3 GPCPD1 GPD2
GPNMB GPR137B GPR160 GRB10 GRB2 GRK3 GRN GSN GTSE1 HAL HAVCR2 HBA1 HBA2 HBB HBD HCK HDAC9 HDX HEXB HIF1A HIPK2 HK2 HK3 HLA-DMB HLA-DQA1
HLA-DQA2 HLA-DQB1 HLA-DQB2 HLA-DRA HLA-DRB1 HLA-DRB3 HLA-DRB4 HLA-DRB5 HMOX1 HNMT HPS5 HRH2 HS3ST1 HSD17B12 HSD17B4 HSP90AA1 HSP90AA4P HSP90B1 HSP90B2P HSPA4L HSPB1 HVCN1 IDH1 IDH3G IER5
IFIH1 IFIT1 IFIT1B IFIT2 IFIT3 IFNGR1 IFNGR2 IFRD1 IGF2R IL13RA1 IL18 IL1R2 IL1RAP IL3RA IL4R INF2 INO80D INSR IPMK IRAK3 IRF8 IRS2 ITGA9 ITGAM ITGAX
ITGB5 ITPR2 ITSN1 JAK2 JCHAIN JDP2 KCNE1 KCNJ15 KCNK13 KCNK6 KCNMA1 KDM2A KDM6B KHDRBS2 KIAA0513 KIAA0930 KIAA1958 KIF13A KIF16B KIF1B KIFC3 KLF7 KLHL2 KMO KYNU
L3MBTL4 LAIR1 LAIR2 LAMP1 LAP3 LAT2 LATS2 LDLRAD3 LGALS9 LGALS9B LGALS9C LGMN LHFPL2 LILRA1 LILRA2 LILRA3 LILRA4 LILRA6 LILRB1 LILRB2 LILRB5 LIMK1 LIMK2 LINGO1 LITAF
LMO2 LONP1 LONRF1 LOXL3 LPAR1 LPAR6 LPCAT2 LRMDA LRP1 LRRC25 LRRFIP1 LRRFIP2 LRRK1 LRRK2 LST1 LTA4H LY86 LYL1 LYN LYST LYZ MACROD2 MACROH2A1 MAFB MAML3
MAN2C1 MANBA MAP3K11 MAP3K20 MAP3K8 MAPK14 MARCHF1 MARCO MAT2A MBOAT2 MBOAT7 MCM5 MCOLN1 MCTP1 MDM2 ME1 MED13L MEF2A MEF2C MEFV MELK MERTK METRNL MFSD1 MFSD12
MGAM MGAT1 MGLL MGST2 MIB1 MICU1 MIIP MIS18BP1 MITF MNDA MOB3B MPO MPP1 MRAS MRC1 MROH1 MS4A14 MS4A3 MS4A4A MS4A4E MS4A6A MS4A6E MSR1 MSRA MT-ATP6
MT-CO1 MT-CO2 MT-CO3 MT-CYB MT-ND1 MT-ND2 MT-ND3 MT-ND4 MT-ND4L MT-ND5 MT-ND6 MTCL2 MTHFR MTMR14 MTMR3 MTSS1 MX1 MX2 MXD1 MYO15B MYO1E MYO1F MYO7B MYO9B MYOF
NADK NAGK NAIP NAMPT NAPA NAV1 NCEH1 NCF1 NCF1B NCF1C NCF2 NCF4 NCKAP5L NCOR2 NECTIN2 NEK6 NF1 NFAM1 NFIC NFKB2 NFKBIA NFKBID NHSL1 NIBAN2 NIBAN3
NINJ1 NLRC4 NMT1 NOD1 NOD2 NOTCH2 NPL NR1H3 NR4A1 NR4A2 NR6A1 NRP1 NRP2 NT5C2 NUMB OGFR OLFML2B OLR1 OS9 OSBPL11 OSBPL1A OSCAR P2RX1 P2RX4 P2RX7
P2RY14 P4HA1 PACSIN2 PADI4 PAK1 PAPSS1 PAPSS2 PARP14 PATL1 PBRM1 PCBP3 PCSK5 PDE4B PDGFC PDK4 PDLIM7 PDXK PEAK1 PECAM1 PER1 PFKFB3 PFKFB4 PFKL PGD PGS1
PHACTR1 PHC2 PID1 PIK3AP1 PIK3R6 PILRB PIM3 PIP5K1B PITPNA PKM PLA2G15 PLA2G4A PLA2G4C PLA2G7 PLAGL1 PLAU PLAUR PLB1 PLBD1 PLCG2 PLD1 PLEK PLEKHM2 PLIN2 PLPP3
PLSCR1 PLXDC2 PLXNB2 PLXNC1 PLXND1 PNKD PNPLA6 POGK POR POU2F2 PPARG PPARGC1B PPFIA1 PPFIBP2 PPM1F PPM1H PPM1L PPP1R15A PRAM1 PRKAG2 PRKAR2B PRKCD PRKCE PRR14L PSAP
PSD3 PSEN1 PSTPIP2 PTAFR PTK2 PTPN12 PTPN6 PTPRE PTPRO PXK PYGL PYHIN1 QKI QSOX1 RAB10 RAB1A RAB20 RAB31 RAB39A RAB7B RAC1 RALB RALGPS2 RAP1GAP2 RAP2B
RAPH1 RARA RASAL2 RASGEF1B RASSF2 RASSF4 RBM47 RBMS2 RBPJ RCBTB2 RCN3 RCOR1 RELB RELT RENBP REPS2 RFX2 RGL1 RGS12 RHOA RHOQ RHOT1 RILPL2 RIN2 RIN3
RIPK2 RLF RNF13 RNF130 RNF135 RNF144B RNF149 RNF217 RNF24 RNH1 RPS6KA2 RRBP1 RREB1 RRP1 RTN1 RTN3 RTN4 RUBCNL RUFY3 RUFY4 RUSC2 RXRA S100A8 S100Z SAMD4A
SAMD4B SANBR SART1 SASH1 SAT1 SBF2 SCARB1 SCARB2 SCIMP SCPEP1 SDC3 SDCBP SDCCAG8 SEC14L1 SEMA3C SEMA6B SERPINA1 SERPINB1 SERPINB6 SESTD1 SFXN5 SGK3 SH2B2 SH2B3 SH3BP2
SH3BP5 SH3PXD2A SH3PXD2B SH3TC1 SHTN1 SIGLEC1 SIGLEC10 SIGLEC11 SIGLEC16 SIGLEC24P SIGLEC6 SIGLECL1 SIPA1L2 SIPA1L3 SIRPA SKAP2 SLC11A1 SLC11A2 SLC12A7 SLC15A2 SLC15A3 SLC15A4 SLC16A10 SLC16A3 SLC1A3
SLC22A15 SLC24A4 SLC25A13 SLC25A19 SLC25A29 SLC25A37 SLC26A3 SLC2A14 SLC2A3 SLC2A5 SLC2A6 SLC2A9 SLC31A1 SLC36A1 SLC36A4 SLC38A6 SLC39A11 SLC41A2 SLC43A2 SLC44A1 SLC45A4 SLC46A1 SLC66A2 SLC6A6 SLC7A7
SLC7A8 SLC8A1 SLC9A7 SLCO2B1 SNX10 SNX24 SNX29 SNX29P2 SNX30 SNX8 SON SORBS3 SORT1 SPAG9 SPECC1 SPEN SPG21 SPI1 SPIDR SPIRE1 SPRED1 SPTLC2 SQSTM1 SRGAP1 SRGAP2
SRGN SRRM2 ST14 ST3GAL6 ST6GALNAC3 STAB1 STAC STAC3 STARD13 STAT1 STAT2 STAT6 STK3 STON2 STX11 STX4 STX7 STXBP2 SUGP2 SULF2 SUMF1 SVIL SWAP70 SYK SYNGR2
TALDO1 TASL TBC1D12 TBC1D16 TBC1D2 TBC1D8 TBC1D9 TBXAS1 TCF25 TCF4 TCF7L2 TCIRG1 TEC TENT5A TESK2 TET2 TET3 TEX2 TFEC TFRC TGFBI THBS1 THEMIS2 THRB TIGAR
TIMM23 TIMM23B TIMP2 TKT TLR1 TLR2 TLR5 TMEM106A TMEM150B TMEM170B TMEM176B TMEM51 TMTC1 TNFAIP2 TNFRSF14 TNFRSF1A TNFRSF1B TNFSF13B TNRC18 TNS3 TOM1 TPCN1 TPCN2 TPST1 TRAF3
TRIM25 TRIO TRPC4AP TRPM2 TTC7A TTC7B TTYH3 TUBB6 TUBGCP6 TYMP TYROBP UBC UBE2E2 UBR4 UBXN11 UGCG UGGT2 UNC93B1 UPP1 USP32 USP4 USP6 USP6NL UTP18 UVRAG
VAC14 VASP VAV2 VAV3 VCAN VCL VDR VMP1 VNN1 VPS35 VSIG4 VSIR WARS1 WASHC2A WASHC2C WASHC4 WDFY3 WDFY4 WDR13 WSB1 XAF1 XRCC6 ZBTB46 ZDHHC19 ZDHHC7
ZEB2 ZFAND5 ZFAT ZFHX3 ZFP36 ZFYVE16 ZFYVE26 ZGRF1 ZMIZ1 ZMIZ2 ZNF106 ZNF366 ZNF438 ZNF516 ZNF710 ZNF804A ZSWIM6 ZYX

Gene set: PMC7924267-media-19.xlsx-up 7-Feature
Study: PMC7924267
